Organism: Homo sapiens
Source: miEAA, NPInter mature

microRNAs (1):
- hsa-miR-106a-3p

microRNA set: CTD-2008P7.1
